GO term: multivesicular body sorting pathway
Species: Danio rerio
Database: Gene Ontology annotations
Description: A vesicle-mediated transport process in which transmembrane proteins are ubiquitylated to facilitate their entry into luminal vesicles of multivesicular bodies (MVBs); upon subsequent fusion of MVBs with lysosomes or vacuoles, the cargo proteins are degraded.
Identifier: GO:0071985
Parent terms: is a vesicle-mediated transport
Child terms with annotated genes: endosome transport via multivesicular body sorting pathway (20)
Aspect: biological process
Evidence codes: IEA electronic annotation

Genes annotated directly (2):
- snf8 (SNF8 subunit of ESCRT-II): involved in, IEA
- vps25 (vacuolar protein sorting 25 homolog): involved in, IEA

Further genes annotated to more specific terms (18):
chmp2ba, dennd10, chmp1a, chmp6b, vps36, ptpn23b, chmp7, chmp5b, mvb12a, chmp3, chmp4bb, chmp4ba, ptpn23a, chmp2bb, chmp1b, chmp2a, vcp, vta1
